Organism: Homo sapiens
Source: DisGeNET, all sources
Class: Disease or Syndrome

Score 0.1 to 0.3 (8):
CRP, EPO, HFE, SLC11A2, TFRC, FGF23, HAMP, TMPRSS6

Score below 0.1, mostly text-mined (170):
HBA2, DMRT1, CHMP2B, HIF1A, EPAS1, IL1B, SLC40A1, BDNF, PMCH, HEPH, AIF1, ATF4, CP, HBA1, IL6, IREB2, RET, PARP3, SLC39A1, RN7SL263P, ACO1, ALB, FECH, FXN, HMOX1,
IDUA, LCN2, CRIPTO3, TFR2, TNF, ACAD8, BDH2, CYBRD1, ERFE, RLS1, ABO, ACP5, APEX1, ARG1, ARSA, ATP4A, BACH1, BSG, CAT, CCK, CDKN2A, CENPF, CLN3, SLC31A1, CRK,
CRYGD, MAPK14, CTSL, CUX1, DAPK3, DNAH8, EBF1, EDN1, EIF2S1, EIF2S3, ESR1, ETV3, G6PD, GATA1, GPI, HCLS1, HP, PRMT1, IFNG, IGF1, IL1A, IL2RB, CXCL8, SMAD1, SMAD7,
MMP9, MPO, NGF, NUCB2, REG3A, PDE7A, CFP, PPARG, MAPK1, PRNP, RELN, PSMC6, PSMD10, PTH, PVALB, PRPH2, REN, RPL29, S100A9, TSPAN31, SAT1, SLC2A1, SLC11A1, SOD1, SST,
ST13, STAT3, STAT5A, STAT5B, CNTN2, TCF3, TNFRSF1B, TST, TTR, SMARCAD1, UBE2D1, VHL, ZFP36, DNALI1, SLC39A7, AIMP2, MLLT10, KHSRP, STK16, CDKL1, HDAC3, EIF2S2, NOL3, XPR1, GRAP2,
ABCG2, GSTO1, GOSR1, BCAP31, CDK2AP2, AKR1A1, AHSA1, PPARGC1A, SUB1, RPP14, PSIP1, SIRT2, JMJD6, CRTC1, CDK20, RNF19A, POLDIP2, SIGLEC7, LAMTOR2, SETD2, TMED5, SLC25A37, NCKIPSD, SF3B6, NANS,
AHI1, SLC39A10, NLN, XYLT2, HHIP, ZGPAT, COX19, SLC46A1, CYGB, OLIG1, HJV, SLC36A1, IL27, COPD, SLC39A5, CYCSP51, NUP43, H3P8, H3P24, H3P30

Disease: Iron deficiency
UMLS: C0240066
